Compound: CISPLATIN
Species: Homo sapiens
Database: Probes & Drugs

Targets (9):
- A2M (alpha-2-macroglobulin): binding agent
- ATOX1 (antioxidant 1 copper chaperone): binding agent
- CYP1A2 (cytochrome P450 family 1 subfamily A member 2): biochemical pActivity 5.2
- CYP2C19 (cytochrome P450 family 2 subfamily C member 19): biochemical pActivity 5.05
- CYP2C9 (cytochrome P450 family 2 subfamily C member 9): biochemical pActivity 6.15
- CYP2D6 (cytochrome P450 family 2 subfamily D member 6 (gene/pseudogene)): biochemical pActivity 5.49
- CYP3A4 (cytochrome P450 family 3 subfamily A member 4): biochemical pActivity 5.14
- MPG (N-methylpurine DNA glycosylase): blocker
- TF (transferrin): binding agent
